Relations of Homo sapiens DLG4 in curated interaction databases, through Pathway Commons

DLG4 interacts with ABHD17A (IntAct/BioGRID) [PMID 21653829]; ACTN2 (IntAct/BioGRID/HPRD) [PMID 12435606, 21653829]; ADAM22 (BioGRID/HPRD) [PMID 16990550]; ADGRB1 (BioGRID/HPRD) [PMID 11937501, 23782696]; ADGRB2 (IntAct/BioGRID) [PMID 21653829]; ADGRL1 (HPRD) [PMID 10958799]; ADRB1 (BioGRID/HPRD) [PMID 10995758, 11526121]; AKAP5 (HPRD) [PMID 10939335]; ANGPTL7 (HPRD) [PMID 15978582]; APBA1 (BioGRID) [PMID 33961781]; APC (HPRD) [PMID 9326658]; APP (IntAct) [PMID 20573181]; APPL1 (BioGRID) [PMID 27300007]; ARC (IntAct/DIP) [PMID 23424281]; ARHGAP32 (HPRD) [PMID 12531901]; ARRB2 (BioGRID) [PMID 26898829]; ASIC3 (BIND/BioGRID) [PMID 15317815]; ATP2B2 (BIND/HPRD) [PMID 11274188]; ATP2B4 (BIND/HPRD) [PMID 9430700, 11274188]; BAIAP2 (BioGRID) [PMID 15255944]; BEGAIN (IntAct/BioGRID/HPRD) [PMID 9756850, 21653829]; BRPF3 (BioGRID) [PMID 31753913]; CACNG2 (BioGRID/HPRD) [PMID 11140673, 11805122]; CASK (BioGRID/HPRD) [PMID 12151521]; CD46 (BioGRID/HPRD) [PMID 11714708].
DLG4 interacts with CDC5L (IntAct) [PMID 29144123, 30126976]; CIT (HPRD) [PMID 9870942]; CLU (IntAct/BioGRID) [PMID 21653829]; CNKSR2 (HPRD) [PMID 10207009]; CNTNAP2 (BioGRID) [PMID 12438413]; CRHR1 (BioGRID) [PMID 23576434, 26898829]; CRIPT (IntAct/DIP/BioGRID/HPRD) [PMID 9581762, 11937501, 20018661]; CTDSPL (HPRD) [PMID 15978582]; CTNND2 (IntAct) [PMID 29144123, 30126976]; CUL3 (BioGRID) [PMID 21145461]; CYLD (BioGRID) [PMID 28973854]; CYSLTR2 (IntAct) [PMID 29144123, 30126976]; DCAF6 (BioGRID) [PMID 36688959]; DLG2 (IntAct/BioGRID/HPRD) [PMID 9182804, 21653829]; DLG3 (BioGRID/HPRD) [PMID 9808460, 10026200, 28973854]; DLGAP1 (BIND/IntAct/BioGRID/HPRD) [PMID 9024696, 9115257, 9286858, 9756850, 10527873, 10844022 and 4 more]; DLGAP2 (BioGRID/HPRD) [PMID 9115257, 9286858]; DLGAP3 (IntAct/BioGRID) [PMID 9115257, 21653829]; DLGAP4 (IntAct/BioGRID/HPRD) [PMID 9115257, 21653829]; DRD1 (BioGRID) [PMID 23041629]; DSCAM (IntAct) [PMID 35914814]; DUSP10 (BioGRID) [PMID 28675297]; DYNLL1 (BioGRID/HPRD) [PMID 10844022, 14760703]; DYNLL2 (BioGRID/HPRD) [PMID 10844022]; EEF1G (IntAct/BioGRID) [PMID 21653829].
DLG4 interacts with EFNB2 (HPRD) [PMID 15458844]; ELAVL1 (BioGRID) [PMID 19322201]; ERBB2 (BioGRID/HPRD) [PMID 10839362]; ERBB4 (BIND/IntAct/BioGRID/HPRD) [PMID 10725395, 10839362, 12716924, 16767099, 17018285]; ERBIN (HPRD) [PMID 11279080]; EXOC4 (BioGRID) [PMID 12675619, 12738960]; FRMPD4 (IntAct) [PMID 29144123, 30126976]; FTH1 (IntAct/BioGRID) [PMID 21653829]; FYN (BioGRID/HPRD) [PMID 9892651, 12419528]; FZD1 (BioGRID/HPRD) [PMID 12067714]; FZD2 (BioGRID/HPRD) [PMID 12067714]; FZD4 (BioGRID/HPRD) [PMID 12067714]; FZD7 (BioGRID/HPRD) [PMID 12067714]; GDA (HPRD) [PMID 10595517]; GLI2 (IntAct) [PMID 19243221]; GLI4 (BioGRID) [PMID 9581762]; GLS2 (HPRD) [PMID 16637659]; GNG13 (HPRD) [PMID 16473877]; GOLGA2 (IntAct/BioGRID) [PMID 21653829]; GPSM2 (IntAct/BioGRID) [PMID 21653829]; GRB2 (IntAct) [PMID 17474147]; GRIA2 (BioGRID) [PMID 16990550]; GRIA3 (BioGRID) [PMID 16990550]; GRIK1 (BioGRID/HPRD) [PMID 12597860]; GRIK2 (BioGRID/HPRD) [PMID 9808460, 11279111, 11744724, 12597860].
DLG4 interacts with GRIK5 (BioGRID/HPRD) [PMID 9808460, 11279111]; GRIN1 (IntAct/BioGRID/HPRD) [PMID 11937501, 12068077, 16767099, 17459877, 22375001]; GRIN2A (IntAct/DIP/BioGRID/HPRD) [PMID 8601796, 9278515, 9286858, 10336672, 10648730, 11937501 and 11 more]; GRIN2B (IntAct/DIP/BioGRID/HPRD) [PMID 7569905, 8601796, 9278515, 9326658, 9581762, 11723117 and 9 more]; GRIN2C (IntAct/BioGRID/HPRD) [PMID 11937501]; GRIN2D (IntAct/HPRD) [PMID 7569905, 11937501]; GRIN3A (HPRD) [PMID 7569905]; GRIN3B (HPRD) [PMID 7569905]; GSTM5 (IntAct) [PMID 7477295]; GSTP1 (IntAct) [PMID 7477295]; GSTT1 (IntAct/BioGRID) [PMID 7477295, 9581762, 10433268]; GUCY1A2 (IntAct/BioGRID/HPRD) [PMID 11572861, 29144123, 30126976]; HGS (BioGRID/HPRD) [PMID 12151521]; HNF4A (BIND) [PMID 14988562]; HNRNPC (IntAct/BioGRID) [PMID 21653829]; HNRNPD (BioGRID) [PMID 17443799]; HNRNPH1 (BioGRID) [PMID 26760575]; HSPD1 (IntAct/BioGRID) [PMID 30021884]; HTR2A (BioGRID/HPRD) [PMID 12682061]; HTR2C (BioGRID/HPRD) [PMID 12006486]; HTT (BIND/HPRD) [PMID 11319238]; IL13RA1 (HPRD) [PMID 7569905]; KCNA1 (IntAct/BioGRID/HPRD) [PMID 11937501, 12435606]; KCNA2 (BioGRID/HPRD) [PMID 12435606, 12438413]; KCNA3 (BioGRID/HPRD) [PMID 12435606, 17854350, 21726550].
DLG4 interacts with KCNA4 (IntAct/BioGRID/HPRD) [PMID 7477295, 8601796, 8938729, 9581762, 11723117, 11744724 and 3 more]; KCNA5 (BioGRID/HPRD) [PMID 12435606, 12860415, 16466689]; KCND2 (BioGRID/HPRD) [PMID 12435606]; KCNJ10 (HPRD) [PMID 9148889]; KCNJ12 (BioGRID/HPRD) [PMID 14960569, 15024025]; KCNJ2 (BioGRID/HPRD) [PMID 10627592]; KCNJ4 (BioGRID/HPRD) [PMID 10627592, 11997254, 14960569]; KHDRBS1 (BioGRID) [PMID 22745667]; KIF13B (IntAct/BioGRID/HPRD) [PMID 10859302]; KIF1B (IntAct/HPRD) [PMID 12097473]; LGI1 (BioGRID/HPRD) [PMID 16990550]; LIN7A (BioGRID/HPRD) [PMID 10341223]; LIN7B (BioGRID) [PMID 10341223]; LIN7C (BioGRID) [PMID 33961781]; LRFN1 (HPRD) [PMID 16828986]; LRP1 (IntAct/DIP/BioGRID/HPRD) [PMID 10827173, 17360663]; LRP2 (BioGRID/HPRD) [PMID 10827173, 12713445]; LRP8 (BioGRID/HPRD) [PMID 10827173, 16332682]; LRRC1 (BioGRID/HPRD) [PMID 11440998]; LRRC7 (BioGRID) [PMID 12390249]; LYN (HPRD) [PMID 9892651]; LZTS2 (IntAct/BioGRID) [PMID 21653829]; MAP1A (BioGRID/HPRD) [PMID 9786987]; MAP3K10 (BioGRID/HPRD) [PMID 11152698]; MAP3K11 (BioGRID) [PMID 11152698].
DLG4 interacts with MAPK12 (HPRD) [PMID 16637659]; MDM2 (IntAct/BioGRID) [PMID 23260144]; MED28 (IntAct/BioGRID) [PMID 16964398]; MPND (IntAct/BioGRID) [PMID 21653829]; MPP1 (IntAct/BioGRID) [PMID 21653829]; MT-CO1 (IntAct/BioGRID) [PMID 21653829]; NCKIPSD (HPRD) [PMID 16990791]; NET1 (IntAct) [PMID 29144123, 30126976]; NLGN1 (IntAct/BioGRID/HPRD) [PMID 9278515, 11937501, 30864948]; NLGN2 (BioGRID/HPRD) [PMID 9278515]; NLGN3 (BioGRID/HPRD) [PMID 9278515]; NLGN4X (BioGRID/HPRD) [PMID 11368788]; NOMO1 (IntAct/BioGRID) [PMID 21653829]; NOS1 (BioGRID/HPRD) [PMID 8625413, 9459447]; NRG1 (BIND) [PMID 15494726]; NTRK2 (IntAct/DIP) [PMID 23424281]; PCDH10 (BioGRID) [PMID 23260144]; PCMT1 (IntAct/BioGRID) [PMID 21653829]; PEX19 (IntAct/BioGRID) [PMID 21653829]; PICK1 (IntAct/BioGRID) [PMID 21653829]; PKP4 (IntAct) [PMID 29144123, 30126976]; PRKCA (BioGRID/HPRD) [PMID 11937501]; PRKN (IntAct/BioGRID) [PMID 11679592, 32814053]; PRNP (IntAct/BioGRID) [PMID 29791485]; PRR16 (IntAct/BioGRID) [PMID 21653829].
DLG4 interacts with PTK2B (BioGRID/HPRD) [PMID 12576483]; PTPN5 (BioGRID) [PMID 27457929]; PTPRG (BioGRID/HPRD) [PMID 10521598]; RAD23A (BioGRID) [PMID 23260144]; RALBP1 (IntAct/BioGRID) [PMID 21653829, 29144123, 30126976]; RASSF4 (IntAct/BioGRID) [PMID 21653829]; RPS6KA1 (BioGRID) [PMID 30726710]; SCN5A (HPRD) [PMID 16637659]; SCRIB (IntAct) [PMID 23853584]; SEMA4C (BioGRID/HPRD) [PMID 11134026]; SEMA4F (HPRD) [PMID 11483650]; SHANK1 (BioGRID/HPRD) [PMID 10433268, 15255944]; SHANK2 (BioGRID/HPRD) [PMID 10527873, 10844022]; SIPA1L1 (IntAct/BioGRID/HPRD) [PMID 11502259, 21653829, 22117215, 28973854]; SLC1A1 (BioGRID) [PMID 17459877]; SLC4A7 (BioGRID) [PMID 23183381]; SPRR2A (IntAct/BioGRID) [PMID 18155796]; SRC (HPRD) [PMID 16990796]; SYNGAP1 (IntAct/BioGRID/HPRD) [PMID 9581761, 21653829]; TAMALIN (HPRD) [PMID 12586822]; TANC1 (IntAct/HPRD) [PMID 15673434, 29144123, 30126976]; THOC3 (IntAct/BioGRID) [PMID 21653829]; TIAM1 (IntAct) [PMID 35914814]; TJAP1 (IntAct/BioGRID) [PMID 21653829]; TOM1L1 (HPRD) [PMID 10341223].
DLG4 interacts with TRAF6 (BioGRID) [PMID 28973854]; TRIM16 (HPRD) [PMID 15317815]; TUBB2B (IntAct/BioGRID) [PMID 21653829]; VMAC (IntAct/BioGRID) [PMID 21653829]; WDR74 (IntAct/BioGRID) [PMID 21653829]; WNT3A (HPRD) [PMID 12067714]; YES1 (HPRD) [PMID 9892651]; ZDHHC17 (BIND/HPRD) [PMID 15603740]; ZER1 (HPRD) [PMID 7569905].
DLG4 is in a complex with APC (CORUM) [PMID 9326658]; DLGAP1 (CORUM) [PMID 10527873, 10844022]; DYNLL2 (CORUM) [PMID 10844022]; FYN (CORUM) [PMID 9892651]; GRIN2A (CORUM) [PMID 9892651]; LLGL1 (IntAct) [PMID 14681455, 23397623, 32411799, 32697665]; LLGL2 (IntAct) [PMID 14681455, 23397623, 32411799]; SCRIB (IntAct) [PMID 14681455, 23397623, 32411799, 32697665]; SHANK3 (CORUM) [PMID 10527873].